GO term: axonemal dynein complex assembly
Species: Rattus norvegicus
Database: Gene Ontology annotations
Description: The aggregation, arrangement and bonding together of a set of components to form an axonemal dynein complex, a dynein complex found in eukaryotic cilia and flagella, in which the motor domain heads interact with adjacent microtubules to generate a sliding force which is converted to a bending motion.
Identifier: GO:0070286
Synonyms: dynein arm assembly
Parent terms: is a protein-containing complex assembly; part of axoneme assembly
Child terms with annotated genes: outer dynein arm assembly (21); inner dynein arm assembly (18)
Aspect: biological process
Evidence codes: IBA biological aspect of ancestor; IEA electronic annotation; ISO sequence orthology; ISS sequence or structural similarity

Genes annotated directly (15):
- Ccdc39 (coiled-coil domain 39 molecular ruler complex subunit): involved in, ISS; IEA; ISO
- Ccdc40 (coiled-coil domain 40 molecular ruler complex subunit): involved in, IEA; ISO
- Cfap57 (cilia and flagella associated protein 57): acts upstream of or within, ISO
- Daw1 (dynein assembly factor with WD repeats 1): involved in, IBA; IEA
- Dnaaf1 (dynein, axonemal, assembly factor 1): involved in, ISO
- Dnaaf11 (dynein axonemal assembly factor 11): involved in, ISO
- Dnaaf19 (dynein axonemal assembly factor 19): involved in, IEA; ISO
- Dnaaf2 (dynein, axonemal, assembly factor 2): involved in, IEA; ISS; IBA; ISO
- Dnaaf3 (dynein, axonemal, assembly factor 3): involved in, IEA; ISS; IBA; ISO
- Dnaaf6 (dynein axonemal assembly factor 6): involved in, IEA; ISO
- Dnai4 (dynein axonemal intermediate chain 4): involved in, ISS; ISO
- Drc1 (dynein regulatory complex subunit 1): involved in, IEA; ISS; IBA; ISO
- Drc2 (dynein regulatory complex subunit 2): involved in, IEA; IBA
- Spag1 (sperm associated antigen 1): involved in, ISS
- Ttc12 (tetratricopeptide repeat domain 12): involved in, IBA; IEA; ISO

Further genes annotated to more specific terms (23):
- Dnhd1 (dynein heavy chain domain 1)
- Dnah8 (dynein, axonemal, heavy chain 8)
- Dnah12 (dynein, axonemal, heavy chain 12)
- Dnah17 (dynein, axonemal, heavy chain 17)
- Tekt2 (tektin 2)
- Dnai2 (dynein, axonemal, intermediate chain 2)
- Dnaaf5 (dynein, axonemal, assembly factor 5)
- Dnaaf4 (dynein axonemal assembly factor 4)
- Odad3 (outer dynein arm docking complex subunit 3)
- Dnah5 (dynein, axonemal, heavy chain 5)
- Dnah7 (dynein, axonemal, heavy chain 7)
- Dnah1 (dynein, axonemal, heavy chain 1)
- Odad1 (outer dynein arm docking complex subunit 1)
- Zmynd10 (zinc finger, MYND-type containing 10)
- Dnal1 (dynein, axonemal, light chain 1)
- Dnai3 (dynein axonemal intermediate chain 3)
- Dnai1 (dynein, axonemal, intermediate chain 1)
- Dnah2 (dynein, axonemal, heavy chain 2)
- Odad4 (outer dynein arm docking complex subunit 4)
- Ccdc63 (coiled-coil domain containing 63)
- Dnaaf8 (dynein axonemal assembly factor 8)
- Odad2 (outer dynein arm docking complex subunit 2)
- Dnah3 (dynein, axonemal, heavy chain 3)
